GO term: protein kinase binding
Species: Danio rerio
Database: Gene Ontology annotations
Description: Binding to a protein kinase, any enzyme that catalyzes the transfer of a phosphate group, usually from ATP, to a protein substrate.
Identifier: GO:0019901
Parent terms: is a kinase binding
Child terms with annotated genes: protein kinase C binding (7); JUN kinase binding (4); mitogen-activated protein kinase kinase binding (1); protein kinase A catalytic subunit binding (4); protein kinase B binding (1); protein tyrosine kinase binding (27)
Aspect: molecular function
Evidence codes: IBA biological aspect of ancestor; IEA electronic annotation; ISS sequence or structural similarity

Genes annotated directly (2):
- dok7b (docking protein 7b): enables, IEA; IBA
- firrm (fignl1 interacting regulator of recombination and mitosis): enables, ISS

Genes annotated directly: enables, IBA (58):
pdcd10a, nbeaa, spred2b, sack1fa, dlg2, scrib, sack1ha, cdk5r1b, cav1, zgc:152986, rhoab, itgb1a, dlg1b, prkag2a, pdcd10b, spred3, sack1d, sack1hb, si:ch211-133l11.10, camk2n1a, rhocb, rhoga, ptpn5, dlg4b, sack1c,
sack1e, atg101, ptpn2a, rhoac, cacul1, rhoub, dlg1a, prkrip1, axin2, rhoj, prkag3b, spred2a, prkag2b, erbin, bora, axin1, inka1b, sack1a, inka1a, si:dkeyp-92c9.2, lrrc7, rhoh, inka2, rhobtb4, camk2n1b,
sack1ga, itgb2, rhobtb2b, rhobtb1, sack1fb, gprc5ba, sack1gb, ptpn1

Genes annotated directly: enables, IEA (10):
ccnyl1 ppp1r12c fbxo7 ppp1r12b ccny map3k7 zmp:0000001167 dok7a rb1cc1 ppp1r12a

Further genes annotated to more specific terms (44):
- irs1 (insulin receptor substrate 1)
- gdnfb (glial cell derived neurotrophic factor b)
- sh2b3 (SH2B adaptor protein 3)
- nell2b (neural EGFL like 2b)
- cavin2b (caveolae associated protein 2b)
- sh2b2 (SH2B adaptor protein 2)
- smo (smoothened, frizzled class receptor)
- mapk8ip1b (mitogen-activated protein kinase 8 interacting protein 1b)
- si:dkey-17m8.1 (si:dkey-17m8.1)
- prkar2aa (protein kinase, cAMP-dependent, regulatory, type II, alpha A)
- frs3 (fibroblast growth factor receptor substrate 3)
- prkar2b (protein kinase, cAMP-dependent, regulatory, type II, beta)
- nck1a (NCK adaptor protein 1a)
- mapk8ip1a (mitogen-activated protein kinase 8 interacting protein 1a)
- dusp22a (dual specificity phosphatase 22a)
- prkar1aa (protein kinase, cAMP-dependent, regulatory, type I, alpha (tissue specific extinguisher 1) a)
- ywhag2 (3-monooxygenase/tryptophan 5-monooxygenase activation protein, gamma polypeptide 2)
- gdnfa (glial cell derived neurotrophic factor a)
- alkal2b (ALK and LTK ligand 2b)
- rack1 (receptor for activated C kinase 1)
- cblc (Cbl proto-oncogene C)
- artnb (artemin b)
- dusp22b (dual specificity phosphatase 22b)
- bcl10 (BCL10 immune signaling adaptor)
- si:ch73-335l21.1 (si:ch73-335l21.1)
- alkal1 (ALK and LTK ligand 1)
- cavin2a (caveolae associated protein 2a)
- nck1b (NCK adaptor protein 1b)
- trib1 (tribbles pseudokinase 1)
- frs2b (fibroblast growth factor receptor substrate 2b)
- mapk8ip2 (mitogen-activated protein kinase 8 interacting protein 2)
- nrtn (neurturin)
- irs2b (insulin receptor substrate 2b)
- shc2 (SHC (Src homology 2 domain containing) transforming protein 2)
- alkal2a (ALK and LTK ligand 2a)
- irs4b (insulin receptor substrate 4b)
- shc1 (SHC (Src homology 2 domain containing) transforming protein 1)
- artna
- cpne3 (copine 3)
- nell2a (neural EGFL like 2a)
- frs2a (fibroblast growth factor receptor substrate 2a)
- ywhag1 (3-monooxygenase/tryptophan 5-monooxygenase activation protein, gamma polypeptide 1)
- irs4a (insulin receptor substrate 4a)
- tradd (tnfrsf1a-associated via death domain)
